abetalipoproteinemia
Rattus norvegicus, Alliance of Genome Resources disease annotations

A hypolipoproteinemia that is characterized by an inability to fully absorb dietary fats, cholesterol and fat-soluble vitamins, has material basis in an autosomal recessive disorder of lipid metabolism that has material basis in mutation in the microsomal triglyceride transfer protein that catalyzes the transport of lipids and is required in the secretion of BETA-LIPOPROTEINS.

Identifier: DOID:1386
Synonyms: ABETALIPOPROTEINAEMIA; ABL; Bassen Kornzweig disease; Bassen Kornzweig Syndrome; betalipoprotein deficiency disease; betalipoprotein deficiency diseases
Parent terms: is a autosomal recessive disease; is a hypolipoproteinemia; is a hypobetalipoproteinemia; is a acanthocytosis
Evidence codes: IEA electronic annotation

Associated genes (1):
- Mttp (microsomal triglyceride transfer protein): implicated via orthology, IEA based on MTTP (Hsa)
